Disease: chromosome 16p12.1 deletion syndrome
Species: Rattus norvegicus
Database: Alliance of Genome Resources disease annotations
Description: A chromosomal deletion syndrome that has material basis in a 520 kb deletion on the short (p) arm of the chromosome at a location designated 16p12.1 and is characterized by developmental delay, craniofacial dysmorphology, and congenital heart defects.
Identifier: DOID:0060399
Synonyms: chromosome 16p12.1 deletion syndrome, 520kb
Parent terms: is a chromosomal deletion syndrome
Evidence codes: IEA electronic annotation

Associated genes (3):
- Mosmo (modulator of smoothened): implicated via orthology, IEA based on CG14182 (Dme)
- Polr3e (RNA polymerase III subunit E): implicated via orthology, IEA based on Polr3E (Dme)
- Uqcrc2 (ubiquinol cytochrome c reductase core protein 2): implicated via orthology, IEA based on UQCR-C2 (Dme)
